# PD232903

Organism: Homo sapiens
Source: Probes & Drugs

Targets (4):
- TGR: biochemical pActivity 4.4
- MEN1 (menin 1): biochemical pActivity 5.1
- KMT2A (lysine methyltransferase 2A): biochemical pActivity 5.1
- POLB (DNA polymerase beta): biochemical pActivity 4.6
